Organism: Homo sapiens
Source: Harmonizome dataset HMDB Metabolites of Enzymes
Set type: metabolite
Association: protein-metabolite associations by manual literature curation
Measurement: association by literature curation

Genes (34):
APOA1 APOA4 APOA5 APOB APOC3 APOE CD36 CEL CES1 CETP CPT1A CPT1B CPT2 DGAT1 DGAT2 LIPA LIPC LIPE LIPF LIPG LPL MGLL MOGAT1 MOGAT2 MOGAT3
MTTP P4HB PLB1 PNLIP PNLIPRP1 PNLIPRP2 PNPLA3 PNPLA4 SLC27A1

Gene set: TG(16:1(9Z)/20:5(5Z,8Z,11Z,14Z,17Z)/20:4(5Z,8Z,11Z,14Z))
Link: http://www.hmdb.ca/metabolites/HMDB48996
